# MOB1A

Organism: Homo sapiens
Source: miEAA, NPInter mature

microRNAs (78):
hsa-miR-106a-3p hsa-miR-10a-3p hsa-miR-10b-3p hsa-miR-125a-3p hsa-miR-125b-5p hsa-miR-1306-3p hsa-miR-130a-3p hsa-miR-130b-3p hsa-miR-138-2-3p hsa-miR-141-3p hsa-miR-142-3p hsa-miR-149-3p hsa-miR-152-3p hsa-miR-185-3p hsa-miR-186-3p hsa-miR-199a-5p hsa-miR-199b-5p hsa-miR-200a-5p hsa-miR-205-5p hsa-miR-20b-3p hsa-miR-212-5p hsa-miR-214-5p hsa-miR-219a-5p hsa-miR-224-5p hsa-miR-296-3p
hsa-miR-301a-3p hsa-miR-301b-3p hsa-miR-302a-3p hsa-miR-302b-3p hsa-miR-302d-3p hsa-miR-3064-3p hsa-miR-3184-3p hsa-miR-328-3p hsa-miR-330-3p hsa-miR-331-3p hsa-miR-338-3p hsa-miR-362-5p hsa-miR-3666 hsa-miR-371a-3p hsa-miR-372-3p hsa-miR-373-3p hsa-miR-374a-3p hsa-miR-374b-3p hsa-miR-378a-5p hsa-miR-378b hsa-miR-378c hsa-miR-378d hsa-miR-378e hsa-miR-378f hsa-miR-378h
hsa-miR-378i hsa-miR-381-3p hsa-miR-384 hsa-miR-422a hsa-miR-423-5p hsa-miR-4295 hsa-miR-4306 hsa-miR-4319 hsa-miR-454-3p hsa-miR-455-3p hsa-miR-485-3p hsa-miR-486-3p hsa-miR-487a-3p hsa-miR-500b-5p hsa-miR-503-3p hsa-miR-519d-3p hsa-miR-520a-5p hsa-miR-520b-3p hsa-miR-520c-3p hsa-miR-520d-5p hsa-miR-520e-3p hsa-miR-526b-3p hsa-miR-532-3p hsa-miR-539-3p hsa-miR-5590-3p
hsa-miR-6504-3p hsa-miR-9-5p hsa-miR-93-3p
